Organism: Homo sapiens
Source: SynGO

Annotated genes (1):
- PLS3 (plastin 3): PMID 23263861 (intacttissue, em, confocal, generic, knockout)

Synaptic term: structural constituent of presynaptic actin cytoskeleton
GO term: GO:0098699
